Transcription factor: NRF1 (nuclear respiratory factor 1)
Species: Homo sapiens
Database: ChEA3 tissue library, muscle
Content: genes co-expressed with the factor in samples of this tissue

Co-expressed genes (300):
PLCD4, CLCN1, SCN4A, SLC36A2, KAT8, CEP85, CAMK2B, ATXN7L2, TRIM54, MAU2, TRIP10, PFKFB1, DGKZ, PNPLA7, CACNA1S, TACC2, ECHDC2, SLC29A2, VPS72, GRIP2, RPUSD4, RAD23A, P2RY2, ADCY2, KCNT1,
ZNF592, RNF123, UBAP1L, PLA2G4C, POLR3E, CECR2, RP5-966M1.6, ALS2CL, TRIM7, ADSS1, RBFOX1, CAND2, ATP1A2, RPL7P3, RYR1, EEPD1, MAST2, PACSIN3, CYTH1, ALDH1L1, ANKRD39, RORC, TCEA3, ADCY4, ZNF76,
CACNB1, RAF1, USP2, LRRC66, ART3, AVIL, ENGASE, RAPGEF3, RASA4, CNKSR1, FLII, GPHN, CLTCL1, CNNM4, TNNT1, PFKM, TMPRSS5, USP19, H1-9P, C10orf71, MYOT, MLXIPL, COQ8A, IPO13, FAF1,
STAT5B, OGDH, MAPT, MYOZ1, DAPK2, RPL3L, STIMATE-MUSTN1, SEMA6C, NOS1, TRAPPC9, RCOR3, KBTBD12, MEF2D, ACOT8, ITIH4, CRY2, ADHFE1, KIF1C, TBX15, AMPD1, DCAF6, AKAP1, BIN1, HSF4, ACSS2,
PHKG1, NRAP, HHATL, PIK3C2B, HSPA2, FEM1A, MYO18A, ANK1, ASB15, OSBPL7, THRB, PADI2, TMCC1, MYPN, ZXDC, MTERF4, BCL6, SMTNL1, PYGM, KANSL3, MAOB, PILRB, MYH14, KCNA7, CAMK2G,
ABLIM2, CDK5RAP1, STAC3, EZH1, MBP, STAG3L5P, FYCO1, CASTOR3P, SEC31B, DENND2C, FHOD1, INTS11, MOB3C, RANBP10, MLXIP, DTNA, DOP1B, PER1, DCAF8, GMPR, RILPL1, CNBP, LARP4B, IKBKB, TMOD4,
SLC2A4, DNAJA3, KLHL33, PTPN3, LMOD3, CAMK2A, CORO6, KCNJ11, FHL3, DGLUCY, GYS1, ANKRD23, MYOM2, SBK1, FBXO42, GBX1, LIMCH1, EEF1A2, GPATCH8, ARHGEF10L, KIAA1217, ZNF423, UBAC1, SMTNL2, NEURL1,
BTNL9, TNNI2, TOB1, LRRC2, JPH1, CAMSAP1, CES3, TRDN, OPTN, TFEB, TOB2, PRKAG3, PRPF40B, PRKN, CNNM3, CPT1B, CACNA2D3, EHBP1L1, GKAP1, NOP9, MAPK12, DENND4B, RBM33, ENO3, STAG3L3,
C1orf21, CASQ1, SPEG, LGI4, TUBA8, ATP2B2, PRKCQ, SFMBT1, C19orf47, DNAJA4, MYBPC2, HEXIM2, HOMER2, CLCN4, CDH23, PARVB, RNF146, RTN2, PDE7A, ARHGEF15, STIM1, TMEM38A, ALPK3, DUSP29, CAP2,
MYOZ3, PGAM2, MTMR3, PRDM10, FBXO31, PGM1, RET, CARNS1, MYLK2, NEU3, COX7A1, CIPC, ILKAP, STYXL2, SNRNP35, TUBA4A, APOBEC2, UBE2D4, CBX7, ARMH3, SGCG, ASB8, RNF157, SGCA, WI2-1896O14.1,
SLN, DNAJB6, CBFA2T3, GIMAP8, ASB10, FSD2, PPM1B, NFIC, CLIC5, PEBP4, TRAK1, MYADML2, HAGH, SPTBN4, NMNAT3, EIF2B3, PPIP5K1, TSPYL1, NDRG2, PER3, TCAP, SCN1B, CUTC, SLC9A8, PCBD2,
SRPK3, UQCC1, FXR1, RPTOR, DNAJB5, STAG3, PLIN5, GIMAP4, SRL, SATB1, GAMT, FBXO40, SLC25A42, CLUH, PPP6R2, RXRA, RBM24, URGCP, PGPEP1L, FBP2, MLLT6, KCNJ12, ZNF366, MROH8, ATP2A1
